PMC7981264-NIHMS1666748-supplement-1666748 Supp Data11.xlsx-Terms With Genes Up Grade Glio-Symbol
Homo sapiens, Enrichr library Rummagene signatures

Study: PMC7981264
Set type: gene sets mined from supplementary tables of open-access papers
Resource: https://rummagene.com/

Labelled up (533):
ACP1 ACTL6A ACTL6B ADA ADAR ADSL AGPS AHCY AIFM1 AKAP13 AKAP9 ALDH18A1 APEX1 ARCN1 ARHGEF2 ARID1A ARID4B ARMC8 ASNS BAD BCAT1 BCL10 BCLAF1 BID BRAP
BRD2 BUB3 C1QBP CACYBP CAD CALD1 CALR CALU CAND1 CARM1 CASP3 CBX1 CBX3 CBX5 CCAR2 CD2BP2 CD93 CDC27 CDC34 CDC37 CDC40 CDK2 CDK6 CELF1 CELF2
CEP170 CEP43 CHD3 CHD4 CLASRP CNOT1 CNOT9 COIL COL4A2 COL5A1 COL6A1 COPS7B CPOX CPSF1 CPSF4 CREB1 CS CSNK2B CSTF1 CSTF2 CSTF2T CSTF3 CTBP1 CTBP2 CTPS1
CTR9 CUL4B CYCS DCTPP1 DDB1 DDX17 DDX5 DHX15 DHX16 DHX8 DHX9 DIABLO DIAPH1 DNAJA1 DNAJC7 DNAJC8 DNMT3A DTYMK DUT DYNC1LI1 DYRK1A EEF1A1 EEF1A1P5 EEF1D EEF1G
EEF2 EGFR EHMT1 EHMT2 EIF1AX EIF1AY EIF2B1 EIF2B2 EIF2B3 EIF2S1 EIF2S2 EIF2S3 EIF2S3B EIF3A EIF3B EIF3E EIF3F EIF3H EIF3I EIF4A1 EIF4B EIF4E EIF4G1 EIF5A EIF5AL1
EIF5B EIF6 ELAVL1 ELOB EML4 ENAH EPHB2 EPRS1 EXOSC2 EXOSC4 EXOSC7 EXOSC9 FAF1 FASN FEN1 FH FKBP4 FKBP5 FMR1 FN1 FTO FUBP1 FUS FXR1 GABPA
GALNT2 GFPT1 GGH GID8 GNPAT GPC1 GPX7 GSPT2 GTF2B GTF2F2 GTF2I H2AZ2 HAT1 HCFC1 HDAC1 HDAC2 HIRIP3 HMBS HMGB2 HMGN1 HNRNPA1 HNRNPA1L2 HNRNPA1L3 HNRNPA2B1 HNRNPAB
HNRNPC HNRNPCL1 HNRNPCL2 HNRNPCL4 HNRNPD HNRNPF HNRNPH1 HNRNPH2 HNRNPK HNRNPL HNRNPM HNRNPR HNRNPU HSD17B10 HSF1 HSP90AA1 HSP90AA4P HSP90AB1 HSP90AB3P HSP90B1 HSP90B2P HSPA14 HSPA5 HSPA9 HSPD1
IARS1 IDE IGFBP2 IGFBP5 ILF2 IMPDH2 IQGAP2 JUN KDM1A KDM3B KHDRBS1 KHSRP KIDINS220 LAMA4 LAMB1 LAMC1 LEO1 LIG1 LMNB1 LRPPRC LSM2 LSM4 LSM7 MAD1L1 MAD2L1
MAEA MAGED1 MAPK7 MAPRE1 MCM2 MCM3 MCM4 MCM5 MCM6 MCM7 MDH2 MFAP1 MMP14 MPO MRE11 MSH2 MSH6 MTA1 MTA2 MYH10 MYL6B MYO9B NAA11 NAA15 NAA50
NAP1L1 NBN NCBP1 NCBP2 NCBP2L NCOR1 NDUFAF3 NDUFAF4 NELFA NELFCD NELFE NFIB NFIX NNMT NONO NRF1 NSDHL NUCLEOLIN NUDC NUDT21 NUMA1 NUP107 NUP133 NUP153 NUP214
NUP88 NXF1 ORC3 P4HA2 PABPC1 PABPC3 PAF1 PAICS PAIP1 PAK2 PAPOLA PARN PARP1 PBX1 PCBP1 PCBP2 PCNA PDIA6 PFAS PGAM1 PGAM4 PHB1 PITRM1 PLIN2 PLOD1
POLD2 POLE3 POLR2A POLR2B POLR2C POLR2E POLR2G PPAT PPIB PPIG PPM1G PPP5C PRCC PRKAR1A PRKDC PRMT1 PRP4K PRPF3 PRPF4 PRPF40A PRPF6 PRPF8 PSMA1 PSMA2 PSMA3
PSMA4 PSMA5 PSMA6 PSMA7 PSMB1 PSMB2 PSMB4 PSMB5 PSMB6 PSMB7 PSMC1 PSMC2 PSMC3 PSMC4 PSMC5 PSMC6 PSMD1 PSMD11 PSMD12 PSMD13 PSMD14 PSMD2 PSMD3 PSMD6 PSMD7
PSMD8 PSME3 PTBP1 PTGES3 PYCR1 RACK1 RAD21 RAD50 RAN RANBP1 RANBP10 RANBP9 RARS1 RBBP4 RBBP7 RBM12B RBM14 RBM14-RBM4 RBM17 RBM39 RBM4B RBM5 RBMX RBPJ RECQL
RFC2 RFC3 RFC4 RFC5 RNF40 RNMT RNPS1 RPA1 RPA2 RPA3 RPL11 RPL12 RPL14 RPL9 RPLP0 RPLP0P6 RPLP1 RPLP2 RPN1 RPS10 RPS2 RPS20 RPS21 RPS28 RPS3
RPS5 RRM1 RSL1D1 RTF1 RUVBL1 S100A9 SAP18 SAP30 SART3 SCRIB SEC13 SEC24C SEPHS1 SERPINH1 SET SETDB1 SETSIP SF3A1 SF3A2 SF3A3 SF3B1 SF3B2 SF3B3 SF3B4 SFPQ
SFSWAP SHMT2 SLC16A1 SLC16A3 SLC2A1 SMAD4 SMARCA4 SMARCB1 SMARCC1 SMARCC2 SMARCD1 SMARCE1 SMC1A SMC2 SMC3 SMC4 SMS SNIP1 SNRNP40 SNRNP70 SNRPA SNRPA1 SNRPB SNRPB2 SNRPD1
SNRPD2 SNRPD3 SNRPE SNRPF SNRPG SNRPGP15 SNU13 SOX9 SPP1 SREK1 SRM SRPK1 SRPK2 SRRM1 SRSF1 SRSF2 SRSF3 SRSF4 SRSF5 SRSF6 SRSF7 SRSF9 STAG1 STAG2 STMN1
STRAP SUB1 SUGP1 SUGP2 SUMO1 SUPT4H1 SUPT5H TAF12 TAF7 TARDBP TBL1XR1 TCP1 TEAD1 TERF2 TERF2IP TFRC TGFBI THRAP3 TIMP2 TIPRL TLE3 TMED10 TMPO TNC TOMM40
TOP1 TP53BP1 TRA2B TRAFD1 TRAP1 TRIM28 TXN2 TXNL4A U2AF1 U2AF2 UBA1 UBE2E1 UBE2G1 UBE2G2 UBE2I UBE3A UFD1 UGDH UIMC1 UPF1 USF2 USP7 VCP XPO1 XRCC4
XRCC5 XRCC6 XRN2 YBX1 YBX3 YWHAQ ZFR ZMIZ1
